# catechol

Organism: Homo sapiens
Source: Harmonizome dataset GeneRIF Biological Term Annotations
Set type: biological term
Association: gene-biological term associations from literature-supported statements describing functions of genes
Measurement: association by literature curation

A benzenediol comprising of a benzene core carrying two hydroxy substituents ortho to each other. (Chemical Entities of Biological Interest Ontology, CHEBI_18135)

Genes (16):
- CYP3A4 (cytochrome P450 family 3 subfamily A member 4)
- RYR1 (ryanodine receptor 1)
- UGT1A9 (UDP glucuronosyltransferase family 1 member A9)
- COMT (catechol-O-methyltransferase)
- GSTM1 (glutathione S-transferase mu 1)
- UGT1A6 (UDP glucuronosyltransferase family 1 member A6)
- CYP2D6 (cytochrome P450 family 2 subfamily D member 6 (gene/pseudogene))
- SLC6A2 (solute carrier family 6 member 2)
- CYP1B1 (cytochrome P450 family 1 subfamily B member 1)
- CYP17A1 (cytochrome P450 family 17 subfamily A member 1)
- SLC6A4 (solute carrier family 6 member 4)
- KYAT1 (kynurenine aminotransferase 1)
- UGT2B7 (UDP glucuronosyltransferase family 2 member B7)
- GSTT1 (glutathione S-transferase theta 1)
- GSTP1 (glutathione S-transferase pi 1)
- NQO2 (N-ribosyldihydronicotinamide:quinone dehydrogenase 2)
